cerebral cortex subventricular zone (part 1 of 3)
Mus musculus, Alliance of Genome Resources curated wild-type expression

Identifier: EMAPA:32704
Parent terms: is a telencephalon subventricular zone; part of cerebral cortex
Aspect: anatomical structure

Genes expressed here (1249):
- 1700025G04Rik: (TS22, RNA in situ) PMID:34321999
- 2310067E19Rik: (TS22, RNA in situ) PMID:34321999
- 2510009E07Rik: (TS22, RNA in situ) PMID:34321999
- 2900092D14Rik: (TS22, RNA in situ) PMID:34321999
- 9430087N24Rik: (TS22, RNA in situ) PMID:18725516
- 9630028B13Rik: (TS22, RNA in situ) PMID:33798452; (TS22, RNA in situ) PMID:30186101; 1 more
- A330008L17Rik: (TS22, RNA in situ) PMID:30186101; (TS22, RNA in situ) PMID:34321999
- A730054J21Rik: (TS22, RNA in situ) PMID:18725516
- A730089K16Rik: (TS22, RNA in situ) PMID:34321999
- A930024E05Rik: (TS20, RNA in situ) PMID:31317506; (TS22, RNA in situ) PMID:30186101; 3 more
- Abat: (TS22, RNA in situ) PMID:19521500; (TS22, RNA in situ) PMID:34321999
- Abca7: (TS22, RNA in situ) PMID:34321999
- Abcc5: (TS22, RNA in situ) PMID:34321999
- Abcd2: (TS22, RNA in situ) PMID:34321999
- Abcd3: (TS22, RNA in situ) PMID:34321999
- Abcd4: (TS22, RNA in situ) PMID:34321999
- Abcf1: (TS22, RNA in situ) PMID:34321999
- Abcg1: (TS22, RNA in situ) PMID:34321999
- Abr: (TS22, RNA in situ) PMID:34321999
- Abracl: (TS22, RNA in situ) PMID:34321999
- Acadsb: (TS22, RNA in situ) PMID:34321999
- Acap3: (TS22, RNA in situ) PMID:34321999
- Ackr3: (TS22, RNA in situ) PMID:21220100; (TS21, RNA in situ) PMID:20681075; 2 more
- Acly: (TS22, RNA in situ) PMID:34321999
- Acot7: (TS22, RNA in situ) PMID:34321999
- Actl6a: (TS22, RNA in situ) PMID:30186101
- Actr3: (TS22, RNA in situ) PMID:34321999
- Acvr1: (TS22, RNA in situ) PMID:34321999
- Acvr1b (activin A receptor, type 1B): (TS22, RNA in situ) PMID:34321999
- Acvr2b: (TS22, RNA in situ) PMID:34321999
- Adam23: (TS22, RNA in situ) PMID:34321999
- Adcyap1: (TS22, immunohistochemistry) PMID:17115416
- Adcyap1r1: (TS22, immunohistochemistry) PMID:17115416; (TS22, RNA in situ) PMID:34321999
- Add2: (TS22, RNA in situ) PMID:34321999
- Adgrg1: (TS22, RNA in situ) PMID:34321999; (TS24, immunohistochemistry) PMID:18378689
- Adk: (TS24, immunohistochemistry) PMID:33863781
- Adss1: (TS22, RNA in situ) PMID:20798045
- Afap1: (TS22, RNA in situ) PMID:18725516; (TS22, RNA in situ) PMID:34321999
- Aff2: (TS24, RNA in situ) PMID:19000783; (TS26, RNA in situ) PMID:19000783
- Aff3: (TS23, RNA in situ) PMID:12079280; (TS22, RNA in situ) PMID:34321999; 1 more
- Agap1: (TS22, RNA in situ) PMID:34321999
- Agap3: (TS22, RNA in situ) PMID:34321999
- Ago1: (TS22, RNA in situ) PMID:34321999
- AI504432: (TS22, RNA in situ) PMID:18725516
- Aif1: (TS24, immunohistochemistry) PMID:31712428; (TS28, immunohistochemistry) PMID:25044744
- Ak4: (TS22, RNA in situ) PMID:34321999
- Akap6: (TS22, RNA in situ) PMID:34321999
- Akna: (TS22, RNA in situ) PMID:21440680; (TS22, RNA in situ) PMID:34321999
- Akr1b1: (TS22, RNA in situ) PMID:21862448
- Akt1: (TS24, immunohistochemistry) PMID:21312341
- Alcam: (TS22, RNA in situ) PMID:34321999
- Aldh1b1: (TS22, RNA in situ) PMID:34321999
- Aldh6a1: (TS22, RNA in situ) PMID:34321999
- Alk: (TS23, RNA in situ) PMID:37291945; (TS21, RNA in situ) PMID:16458083; 3 more
- Alkal2: (TS23, RNA in situ) PMID:37291945
- Alox5ap: (TS22, RNA in situ) PMID:34321999
- Amph: (TS22, RNA in situ) PMID:34321999
- Amy2a5: (TS22, RNA in situ) PMID:34321999
- Ang2: (TS22, RNA in situ) PMID:21127017
- Angpt1: (TS22, RNA in situ) PMID:34321999
- Ankk1: (TS25, immunohistochemistry) PMID:27166167
- Ankrd11: (TS20, immunohistochemistry) PMID:25556659; (TS24, immunohistochemistry) PMID:25556659
- Ankrd17: (TS22, RNA in situ) PMID:19521500
- Ankrd34a: (TS22, RNA in situ) PMID:34321999
- Ankrd6: (TS22, RNA in situ) PMID:34321999; (TS23, RNA in situ) PMID:12203740
- Anks1: (TS22, RNA in situ) PMID:34321999
- Ap3b2: (TS22, RNA in situ) PMID:34321999
- Ap3m2 (adaptor-related protein complex 3, mu 2 subunit): (TS22, RNA in situ) PMID:34321999
- Ap3s1 (adaptor-related protein complex 3, sigma 1 subunit): (TS22, RNA in situ) PMID:34321999
- Apba2: (TS22, RNA in situ) PMID:34321999
- Apbb2: (TS22, RNA in situ) PMID:34321999
- Apc: (TS22, RNA in situ) PMID:34321999
- App: (TS22, RNA in situ) PMID:34321999
- Araf: (TS22, RNA in situ) PMID:34321999
- Arfgef2: (TS20, RNA in situ) PMID:16320251; (TS25, RNA in situ) PMID:16320251
- Arhgap1: (TS22, RNA in situ) PMID:34321999
- Arhgap11a: (TS22, RNA in situ) PMID:21862448
- Arhgap15 (Rho GTPase activating protein 15): (TS22, knock-in reporter) PMID:36568982
- Arhgdib: (TS22, RNA in situ) PMID:19521500
- Arhgef2: (TS23, immunohistochemistry) PMID:19448628
- Arhgef25: (TS22, RNA in situ) PMID:34321999; (TS22, RT-PCR) PMID:21873192
- Arid1a: (TS22, RNA in situ) PMID:30186101; (TS22, RNA in situ) PMID:34321999
- Arid2: (TS22, RNA in situ) PMID:30186101; (TS22, RNA in situ) PMID:34321999
- Arl6ip5: (TS22, RNA in situ) PMID:19521500
- Arl8b: (TS22, RNA in situ) PMID:34321999
- Arnt: (TS25, RNA in situ) PMID:12502753; (TS23, RNA in situ) PMID:12502753
- Arnt2: (TS25, RNA in situ) PMID:12502753; (TS22, RNA in situ) PMID:34321999
- Arx (aristaless related homeobox): (TS20, RNA in situ) PMID:21368052; (TS24, RNA in situ) PMID:15682394; 3 more
- Ascl1: (TS25, immunohistochemistry) PMID:16148239; (TS23, immunohistochemistry) PMID:16766700
- Asf1b: (TS22, RNA in situ) PMID:33798452
- Ash1l: (TS22, RNA in situ) PMID:30186101; (TS22, RNA in situ) PMID:34321999
- Asns (asparagine synthetase): (TS22, RNA in situ) PMID:24139043
- Aspm: (TS24, RNA in situ) PMID:12351193
- Aspn: (TS22, RNA in situ) PMID:34321999
- Atg5: (TS26, immunohistochemistry) PMID:25227738; (TS27, immunohistochemistry) PMID:25227738; 2 more
- Atosa: (TS22, RNA in situ) PMID:34321999
- Atp1a3: (TS22, RNA in situ) PMID:34321999
- Atp23: (TS22, RNA in situ) PMID:34321999
- Atp6v0a1: (TS22, RNA in situ) PMID:34321999
- Atp7b: (TS22, RNA in situ) PMID:34321999
- Atrx: (TS27, immunohistochemistry) PMID:15668733
- Aurkb: (TS22, RNA in situ) PMID:33798452; (TS22, RNA in situ) PMID:19521500
- Auts2: (TS22, RNA in situ) PMID:30186101; (TS22, RNA in situ) PMID:19948250
- Axin2 (axin 2): (TS22, knock-in reporter) PMID:18957545
- B3gat2: (TS22, RNA in situ) PMID:34321999
- B4galt6: (TS22, RNA in situ) PMID:34321999
- Bahcc1: (TS22, RNA in situ) PMID:34321999
- Banp: (TS22, RNA in situ) PMID:34321999
- Baz1b: (TS22, RNA in situ) PMID:30186101; (TS22, RNA in situ) PMID:34321999
- Baz2a: (TS22, RNA in situ) PMID:30186101; (TS22, RNA in situ) PMID:34321999
- Baz2b: (TS22, RNA in situ) PMID:30186101; (TS22, RNA in situ) PMID:34321999
- Bbs2: (TS22, RNA in situ) PMID:34321999
- Bbx (bobby sox HMG box containing): (TS22, RNA in situ) PMID:34321999
- Bcan: (TS22, RNA in situ) PMID:20798045
- Bcar1: (TS22, RNA in situ) PMID:34321999
- Bcat1 (branched chain aminotransferase 1, cytosolic): (TS22, RNA in situ) PMID:19521500
- Bcl6: (TS20, immunohistochemistry) PMID:23160044; (TS22, immunohistochemistry) PMID:23160044; 1 more
- Bcor: (TS22, RNA in situ) PMID:34321999
- Bend6: (TS22, RT-PCR) PMID:21873192; (TS28, immunohistochemistry) PMID:23571214
- Bhlhe22: (TS25, RNA in situ) PMID:12175497; (TS24, RNA in situ) PMID:14643684; 2 more
- Bhlhe40: (TS22, RNA in situ) PMID:34321999
- Birc5: (TS22, immunohistochemistry) PMID:23301561; (TS22, RNA in situ) PMID:21862448; 1 more
- Bmerb1: (TS25, immunohistochemistry) PMID:25099998
- Bmi1 (Bmi1 proto-oncogene, polycomb ring finger): (TS22, RNA in situ) PMID:20798045; (TS22, RNA in situ) PMID:34321999
- Bmpr2: (TS27, immunohistochemistry) PMID:24314167; (TS26, immunohistochemistry) PMID:24314167; 1 more
- Boc: (TS22, RNA in situ) PMID:34321999
- Brca1: (TS22, RNA in situ) PMID:33798452
- Brd7: (TS22, RNA in situ) PMID:34321999; (TS22, RNA in situ) PMID:30186101
- Brip1: (TS22, RNA in situ) PMID:33798452
- Btbd9: (TS22, RNA in situ) PMID:34321999
- Btg2: (TS22, RNA in situ) PMID:34321999; (TS22, knock-in reporter) PMID:19168665
- C130026L21Rik: (TS22, RNA in situ) PMID:34321999
- C230098O21Rik: (TS22, RNA in situ) PMID:18725516
- C2cd2l: (TS22, RNA in situ) PMID:34321999
- C3: (TS24, immunohistochemistry) PMID:28462915
- Cables1: (TS26, immunohistochemistry) PMID:10896159
- Cacng2: (TS22, RNA in situ) PMID:34321999
- Calb1: (TS24, immunohistochemistry) PMID:19037081; (TS24, immunohistochemistry) PMID:10920050; 10 more
- Calb2: (TS23, immunohistochemistry) PMID:29659809; (TS23, immunohistochemistry) PMID:10920050; 3 more
- Caln1: (TS22, RNA in situ) PMID:20798045
- Camkk1: (TS22, RNA in situ) PMID:20798045
- Camsap3: (TS22, RNA in situ) PMID:34321999
- Carmil3: (TS22, RNA in situ) PMID:18725516; (TS22, RNA in situ) PMID:34321999
- Cask: (TS22, RNA in situ) PMID:34321999
- Casp3: (TS27, RNA in situ) PMID:9804900
- Casp8: (TS22, RNA in situ) PMID:21862448
- Casp9: (TS22, RNA in situ) PMID:34321999
- Cav1: (TS22, RNA in situ) PMID:21862448
- Cbfa2t2: (TS21, RNA in situ) PMID:19618476; (TS22, RNA in situ) PMID:34321999; 1 more
- Cbx1: (TS22, RNA in situ) PMID:30186101; (TS22, RNA in situ) PMID:34321999
- Cbx2: (TS22, RNA in situ) PMID:30186101; (TS22, RNA in situ) PMID:34321999
- Cbx6: (TS22, RNA in situ) PMID:30186101; (TS22, RNA in situ) PMID:34321999
- Ccdc136: (TS22, RNA in situ) PMID:34321999
- Ccdc88c: (TS22, RNA in situ) PMID:34321999
- Ccdc90b: (TS22, RNA in situ) PMID:34321999
- Cck (cholecystokinin): (TS27, immunohistochemistry) PMID:10920050
- Cckar: (TS22, RNA in situ) PMID:34321999
- Ccna1: (TS22, immunohistochemistry) PMID:18725516
- Ccna2: (TS22, immunohistochemistry) PMID:18725516
- Ccnb1 (cyclin B1): (TS22, RNA in situ) PMID:34321999
- Ccnd2: (TS21, immunohistochemistry) PMID:16627858; (TS22, immunohistochemistry) PMID:16627858; 1 more
- Ccne1: (TS22, immunohistochemistry) PMID:20863901
- Ccnf: (TS22, RNA in situ) PMID:34321999
- Ccng2: (TS22, RNA in situ) PMID:34321999
- Ccnl2: (TS22, RNA in situ) PMID:34321999
- Ccny: (TS20, immunohistochemistry) PMID:34431536; (TS22, RNA in situ) PMID:34321999
- Ccp110: (TS22, RNA in situ) PMID:34321999
- Ccser1: (TS22, RNA in situ) PMID:34321999
- Cd164: (TS24, RNA in situ) PMID:21862448; (TS22, RNA in situ) PMID:21862448
- Cd63: (TS22, RNA in situ) PMID:21862448
- Cd99l2: (TS20, RNA in situ) PMID:12706889
- Cdc20: (TS22, RNA in situ) PMID:34321999
- Cdc25b (cell division cycle 25B): (TS24, immunohistochemistry) PMID:24719096
- Cdc25c: (TS22, RNA in situ) PMID:30635555; (TS22, RNA in situ) PMID:34321999
- Cdc42ep3: (TS22, RNA in situ) PMID:34321999
- Cdc42ep4: (TS22, RNA in situ) PMID:34321999
- Cdca2: (TS22, RNA in situ) PMID:33798452
- Cdca5: (TS22, RNA in situ) PMID:33798452
- Cdh10: (TS23, RNA in situ) PMID:21862448; (TS24, RNA in situ) PMID:22102170; 1 more
- Cdh18: (TS24, RNA in situ) PMID:22102170
- Cdh19: (TS24, RNA in situ) PMID:22102170; (TS22, RNA in situ) PMID:22102170
- Cdh20: (TS24, RNA in situ) PMID:22102170
- Cdh22: (TS24, RNA in situ) PMID:22102170
- Cdh24 (cadherin-like 24): (TS26, RNA in situ) PMID:22102170
- Cdh4: (TS26, RNA in situ) PMID:9367432; (TS20, RNA in situ) PMID:23720416
- Cdh6: (TS22, RNA in situ) PMID:34321999
- Cdh7: (TS24, RNA in situ) PMID:22102170
- Cdh8: (TS22, RNA in situ) PMID:22102170; (TS22, RNA in situ) PMID:34321999; 1 more
- Cdh9: (TS24, RNA in situ) PMID:22102170
- Cdk1: (TS22, RNA in situ) PMID:33798452
- Cdk12: (TS22, RNA in situ) PMID:34321999
- Cdk4: (TS23, RNA in situ) PMID:16919471; (TS22, RNA in situ) PMID:19521500; 1 more
- Cdk5: (TS22, RNA in situ) PMID:34321999
- Cdk6: (TS23, immunohistochemistry) PMID:23918663
- Cdk7: (TS21, immunohistochemistry) PMID:27411104; (TS23, immunohistochemistry) PMID:27411104
- Cdkl3: (TS23, RNA in situ) PMID:20347982; (TS27, RNA in situ) PMID:20347982; 2 more
- Cdkn1b: (TS22, immunohistochemistry) PMID:28506232
- Cdkn1c: (TS22, RNA in situ) PMID:34321999
- Cdt1: (TS22, RNA in situ) PMID:33798452
- Celf1: (TS22, RNA in situ) PMID:34321999
- Celf2: (TS22, RT-PCR) PMID:21873192
- Celsr1: (TS22, RNA in situ) PMID:34321999
- Celsr2: (TS22, RNA in situ) PMID:34321999
- Cenph: (TS22, RNA in situ) PMID:33798452
- Cep20: (TS22, RNA in situ) PMID:19521500
- Cfl1: (TS26, RNA in situ) PMID:16919471; (TS23, RNA in situ) PMID:16919471
- Chchd3: (TS22, RNA in situ) PMID:21862448
- Chchd5: (TS22, RNA in situ) PMID:34321999
- Chd2 (chromodomain helicase DNA binding protein 2): (TS22, RNA in situ) PMID:30186101; (TS22, RNA in situ) PMID:34321999
- Chd7: (TS22, RNA in situ) PMID:34321999; (TS20, RNA in situ) PMID:30277262
- Chd8: (TS24, immunohistochemistry) PMID:40967226; (TS24, RNA in situ) PMID:30574290; 5 more
- Chek2 (checkpoint kinase 2): (TS22, RNA in situ) PMID:33798452
- Chga (chromogranin A): (TS22, RNA in situ) PMID:34321999
- Chl1: (TS23, immunohistochemistry) PMID:19819308
- Chn2: (TS22, RNA in situ) PMID:20798045; (TS22, RNA in situ) PMID:34321999
- Chrm1: (TS22, RNA in situ) PMID:34321999
- Chrna3: (TS22, RNA in situ) PMID:34321999
- Chrna4: (TS22, RNA in situ) PMID:34321999
- Chrna7: (TS22, RNA in situ) PMID:34321999
- Chrnb2: (TS22, RNA in situ) PMID:34321999
- Chst1: (TS22, RNA in situ) PMID:34321999
- Chtf18: (TS22, RNA in situ) PMID:33798452
- Chuk (conserved helix-loop-helix ubiquitous kinase): (TS22, RNA in situ) PMID:34321999
- Cib2: (TS22, RNA in situ) PMID:34321999
- Cilk1: (TS22, RNA in situ) PMID:29539279
- Cirbp: (TS22, RNA in situ) PMID:34321999
- Cited2: (TS22, RNA in situ) PMID:18725516; (TS22, RNA in situ) PMID:21862448; 1 more
- Ckap2: (TS22, RNA in situ) PMID:21862448
- Ckap2l: (TS22, RNA in situ) PMID:34321999; (TS22, RNA in situ) PMID:33798452
- Cks1b (CDC28 protein kinase 1b): (TS22, RNA in situ) PMID:34321999
- Cks2: (TS22, RNA in situ) PMID:21862448
- Clca2: (TS22, RNA in situ) PMID:21862448
- Clcn6: (TS22, RNA in situ) PMID:34321999
- Clic1: (TS22, RNA in situ) PMID:21862448; (TS22, RNA in situ) PMID:34321999
- Clk3: (TS22, RNA in situ) PMID:19521500
- Clvs1: (TS22, RNA in situ) PMID:18725516; (TS22, RNA in situ) PMID:34321999
- Cmklr1: (TS22, RNA in situ) PMID:34321999
- Cnih2: (TS22, RNA in situ) PMID:34321999
- Cnot9: (TS22, knock-in reporter) PMID:21741365
- Cnr1 (cannabinoid receptor 1): (TS22, RNA in situ) PMID:34321999
- Cnst: (TS22, RNA in situ) PMID:34321999
- Cntn6 (contactin 6): (TS22, RNA in situ) PMID:34321999
- Cntnap4: (TS22, immunohistochemistry) PMID:25279559; (TS26, western) PMID:25279559; 5 more
- Coa5: (TS22, RNA in situ) PMID:34321999
- Coro1c: (TS22, RNA in situ) PMID:34321999
- Cox7a2l: (TS22, RNA in situ) PMID:34321999
- Cpap: (TS22, RNA in situ) PMID:34321999
- Cpd: (TS22, RNA in situ) PMID:34321999
- Cpsf4: (TS22, RNA in situ) PMID:21862448
- Cpsf6: (TS22, RNA in situ) PMID:34321999
- Crmp1: (TS22, RNA in situ) PMID:34321999
- Crym: (TS26, RNA in situ) PMID:30635555
- Csdc2: (TS24, RNA in situ) PMID:21862448
- Csnk2a1: (TS22, RNA in situ) PMID:30186101; (TS22, RNA in situ) PMID:34321999
- Cspg4 (chondroitin sulfate proteoglycan 4): (TS27, immunohistochemistry) PMID:11329183; (TS26, immunohistochemistry) PMID:16682644
- Cspp1: (TS22, RNA in situ) PMID:21862448
- Csrnp2: (TS22, RNA in situ) PMID:19521500
- Csrp1: (TS22, RNA in situ) PMID:34321999; (TS22, RNA in situ) PMID:33798452
- Csrp2: (TS22, RNA in situ) PMID:34321999
- Ctla2a: (TS22, RNA in situ) PMID:21862448
- Ctnna2: (TS22, RNA in situ) PMID:34321999
- Ctnnb1: (TS22, RNA in situ) PMID:34321999; (TS23, immunohistochemistry) PMID:22645310
- Ctnnd2 (catenin delta 2): (TS22, RNA in situ) PMID:34321999; (TS26, RNA in situ) PMID:10753311
- Cttnbp2: (TS23, RNA in situ) PMID:21267068
- Cuedc2 (CUE domain containing 2): (TS22, RNA in situ) PMID:19521500
- Cul1 (cullin 1): (TS22, RNA in situ) PMID:34321999; (TS22, RNA in situ) PMID:19521500
- Cul3: (TS22, RNA in situ) PMID:34321999
- Cul5: (TS24, knock-in reporter) PMID:30269386; (TS27, knock-in reporter) PMID:30269386; 2 more
- Cux1: (TS20, RNA in situ) PMID:8840273; (TS26, immunohistochemistry) PMID:15452856; 6 more
- Cux2: (TS22, immunohistochemistry) PMID:24314728; (TS24, RNA in situ) PMID:15238450; 15 more
- Cx3cl1: (TS22, RNA in situ) PMID:34321999
- Cxcl12: (TS24, RNA in situ) PMID:21220100; (TS22, RNA in situ) PMID:24718993; 5 more
- Cxcr4: (TS22, RNA in situ) PMID:21220100; (TS22, RNA in situ) PMID:34321999; 4 more
- Cxxc4: (TS22, RNA in situ) PMID:34321999
- Cyb5d2: (TS26, RNA in situ) PMID:19968755
- Cyth3: (TS22, RNA in situ) PMID:34321999
- D130043K22Rik: (TS26, RNA in situ) PMID:16600991
- D16Ertd472e: (TS22, immunohistochemistry) PMID:27404227
- D17H6S56E-5: (TS22, RNA in situ) PMID:34321999
- D430019H16Rik: (TS22, RNA in situ) PMID:34321999
- Daam1: (TS24, RNA in situ) PMID:15464228; (TS23, RNA in situ) PMID:15464228
- Dab1: (TS26, RT-PCR) PMID:28968791; (TS22, RT-PCR) PMID:28968791
- Dach1: (TS22, RNA in situ) PMID:34321999
- Dbi: (TS23, RNA in situ) PMID:25191221; (TS24, RNA in situ) PMID:21862448; 1 more
- Dbn1: (TS22, RNA in situ) PMID:34321999
- Dbnl: (TS22, RNA in situ) PMID:34321999; (TS24, immunohistochemistry) PMID:30504273
- Dcaf7: (TS22, RNA in situ) PMID:34321999
- Dcaf8: (TS22, RNA in situ) PMID:34321999
- Dcc: (TS21, RNA in situ) PMID:15328020; (TS22, RNA in situ) PMID:34321999; 1 more
- Dclk1: (TS22, immunohistochemistry) PMID:11124993
- Dct: (TS22, RNA in situ) PMID:34321999
- Dctd: (TS22, RNA in situ) PMID:34321999
- Dcx: (TS24, immunohistochemistry) PMID:39018244; (TS22, immunohistochemistry) PMID:39018244; 8 more
- Ddhd1 (DDHD domain containing 1): (TS22, RNA in situ) PMID:34321999
- Ddit4: (TS22, RNA in situ) PMID:34321999
- Ddr1: (TS22, RNA in situ) PMID:34321999
- Ddx3x: (TS22, RNA in situ) PMID:34321999
- Deaf1: (TS23, RNA in situ) PMID:41195579
- Dennd2b: (TS23, RNA in situ) PMID:19843505
- Dgkz: (TS22, RNA in situ) PMID:34321999
- Dhx29: (TS22, RNA in situ) PMID:34321999
- Diablo: (TS22, RNA in situ) PMID:33798452
- Diaph1: (TS20, RNA in situ) PMID:24781755; (TS25, RNA in situ) PMID:24781755; 1 more
- Dicer1: (TS22, RNA in situ) PMID:34321999
- Dip2b: (TS22, RNA in situ) PMID:34321999
- Dipk2a: (TS22, RNA in situ) PMID:34321999; (TS23, RNA in situ) PMID:21862448
- Disc1: (TS23, immunohistochemistry) PMID:27287808; (TS24, RNA in situ) PMID:14960334
- Disp2: (TS22, RNA in situ) PMID:34321999
- Dkk3: (TS25, RNA in situ) PMID:15527894
- Dlgap4: (TS26, RNA in situ) PMID:35585091; (TS25, RNA in situ) PMID:35585091; 4 more
- Dll1: (TS22, RNA in situ) PMID:19383720; (TS22, RNA in situ) PMID:33798452; 1 more
- Dll3: (TS22, RNA in situ) PMID:34321999; (TS22, RNA in situ) PMID:18725516
- Dlx1: (TS23, RNA in situ) PMID:16766700; (TS23, RNA in situ) PMID:15229646; 4 more
- Dlx2: (TS22, RNA in situ) PMID:34321999; (TS24, knock-in reporter) PMID:12902388; 9 more
- Dlx5: (TS22, RNA in situ) PMID:15238450; (TS22, RNA in situ) PMID:34321999; 3 more
- Dlx6: (TS22, RNA in situ) PMID:34321999
- Dlx6os1: (TS22, RNA in situ) PMID:34321999
- Dmrt3: (TS22, RNA in situ) PMID:34321999
- Dnaja4: (TS22, RNA in situ) PMID:34321999
- Dnajc15: (TS22, RNA in situ) PMID:34321999
- Dnajc3: (TS22, RNA in situ) PMID:34321999
- Dock7: (TS22, RNA in situ) PMID:34321999
- Dok4: (TS22, RNA in situ) PMID:34321999
- Donson: (TS23, RNA in situ) PMID:28630177
- Dpf1: (TS22, RNA in situ) PMID:30186101; (TS22, RNA in situ) PMID:34321999
- Dpf2: (TS22, RNA in situ) PMID:30186101
- Dpf3: (TS22, RNA in situ) PMID:30186101; (TS22, RNA in situ) PMID:34321999
- Dpp10: (TS22, RNA in situ) PMID:34321999
- Dpp6: (TS22, RNA in situ) PMID:34321999
- Dpy19l1: (TS22, immunohistochemistry) PMID:22028030; (TS22, RNA in situ) PMID:22028030
- Dpyd: (TS22, RNA in situ) PMID:33798452
- Dpysl2: (TS24, immunohistochemistry) PMID:9555025
- Dpysl4: (TS22, RNA in situ) PMID:20798045
- Dpysl5: (TS22, RNA in situ) PMID:34321999
- Drd1: (TS22, RNA in situ) PMID:34321999
- Drosha: (TS22, RNA in situ) PMID:34321999
- Dscc1: (TS22, RNA in situ) PMID:33798452
- Dtd1: (TS22, RNA in situ) PMID:34321999
- Dtx1: (TS22, RNA in situ) PMID:34321999
- Dubr: (TS22, RNA in situ) PMID:30186101; (TS22, RNA in situ) PMID:34321999; 1 more
- Dusp14: (TS22, RNA in situ) PMID:34321999
- Dusp26: (TS22, RNA in situ) PMID:34321999
- Dusp4: (TS22, RNA in situ) PMID:34321999
- Dvl3: (TS22, RNA in situ) PMID:34321999
- Dynlt1b: (TS23, immunohistochemistry) PMID:19448628
- Dyrk1a: (TS22, RNA in situ) PMID:19383720
- Ebf1: (TS22, RNA in situ) PMID:34321999
- Ebf3: (TS22, RNA in situ) PMID:34321999
- Echdc2: (TS22, RNA in situ) PMID:34321999
- Eci2: (TS22, RNA in situ) PMID:34321999
- Ecpas: (TS22, RNA in situ) PMID:34321999
- Ect2: (TS22, RNA in situ) PMID:34321999
- Eed: (TS22, RNA in situ) PMID:30186101
- Efna2 (ephrin A2): (TS22, RNA in situ) PMID:34321999; (TS24, immunohistochemistry) PMID:28924206
- Efna5: (TS22, RNA in situ) PMID:34321999
- Efnb2: (TS27, RNA in situ) PMID:37149633; (TS28, RNA in situ) PMID:37149633; 1 more
- Egfr: (TS24, immunohistochemistry) PMID:16766711
- Eif3m: (TS22, RNA in situ) PMID:34321999
- Eif4a3 (eukaryotic translation initiation factor 4A3): (TS22, RNA in situ) PMID:27618312
- Eif4e: (TS22, immunohistochemistry) PMID:25456498
- Eif4enif1: (TS23, immunohistochemistry) PMID:25456498; (TS20, immunohistochemistry) PMID:26609159; 2 more
- Eif4g1: (TS22, immunohistochemistry) PMID:25456498
- Elavl2: (TS22, RNA in situ) PMID:34321999; (TS22, RNA in situ) PMID:18725516
- Elavl4 (ELAV like RNA binding protein 4): (TS21, RNA in situ) PMID:15328020; (TS22, RNA in situ) PMID:18725516
- Elk4: (TS22, RNA in situ) PMID:34321999
- Elmod2: (TS22, RNA in situ) PMID:34321999
- Eloc: (TS22, RNA in situ) PMID:34321999
- Elovl6: (TS22, RNA in situ) PMID:34321999
- Elp1: (TS22, RNA in situ) PMID:19185337; (TS26, RNA in situ) PMID:19185337
- Elp2: (TS22, RNA in situ) PMID:19521500
- Elp3 (elongator acetyltransferase complex subunit 3): (TS22, immunohistochemistry) PMID:28507509
- Eme1: (TS22, RNA in situ) PMID:33798452
- Emx1: (TS20, RNA in situ) PMID:8743751; (TS21, RNA in situ) PMID:15238450; 4 more
- Emx2: (TS21, RNA in situ) PMID:17207666; (TS20, RNA in situ) PMID:29515367; 1 more
- Enah: (TS22, RNA in situ) PMID:34321999
- Enc1 (ectodermal-neural cortex 1): (TS22, RNA in situ) PMID:34321999
- Eomes: (TS27, immunohistochemistry) PMID:19168665; (TS21, immunohistochemistry) PMID:19168665; 70 more
- Epb41l3: (TS22, RNA in situ) PMID:34321999
- Epha3: (TS23, RNA in situ) PMID:15892098; (TS23, RNA in situ) PMID:21862448; 4 more
- Epha4: (TS22, RNA in situ) PMID:34321999
- Epha5: (TS22, RNA in situ) PMID:9221918; (TS21, RNA in situ) PMID:15328020
- Epha7: (TS22, RNA in situ) PMID:19521500; (TS22, RNA in situ) PMID:34321999
- Ephb3: (TS24, RNA in situ) PMID:8947026
- Ephb6: (TS22, RNA in situ) PMID:34321999; (TS23, RNA in situ) PMID:37149633
- Epop: (TS20, RNA in situ) PMID:23180766
- Eprs1 (glutamyl-prolyl-tRNA synthetase 1): (TS22, RNA in situ) PMID:34321999
- Erbb4 (erb-b2 receptor tyrosine kinase 4): (TS25, immunohistochemistry) PMID:17706960; (TS22, RNA in situ) PMID:34321999
- Erbin: (TS22, RNA in situ) PMID:21862448; (TS22, RNA in situ) PMID:34321999
- Erc2: (TS22, RNA in situ) PMID:34321999
- Esco2: (TS22, RNA in situ) PMID:30186101; (TS22, RNA in situ) PMID:34321999; 1 more
- Espl1: (TS22, RNA in situ) PMID:33798452
- Etv1: (TS21, RNA in situ) PMID:22735158
- Etv5: (TS22, RNA in situ) PMID:21440680
- Exoc4: (TS22, RNA in situ) PMID:34321999
- Ezh2: (TS22, RNA in situ) PMID:30186101; (TS22, RNA in situ) PMID:34321999
- Ezr: (TS22, RNA in situ) PMID:34321999
- F11r: (TS22, immunohistochemistry) PMID:27707753
- F2r: (TS22, RNA in situ) PMID:33798452
- Fabp5: (TS22, RNA in situ) PMID:34321999
- Fabp7: (TS23, immunohistochemistry) PMID:22645310; (TS22, RNA in situ) PMID:34321999; 2 more
- Fadd: (TS22, RNA in situ) PMID:34321999
- Fam107b: (TS22, RNA in situ) PMID:34321999
- Fam110a: (TS22, RNA in situ) PMID:34321999
- Fam162a: (TS22, RNA in situ) PMID:34321999
- Fam181b: (TS22, RNA in situ) PMID:34321999
- Fam53b: (TS22, RNA in situ) PMID:34321999
- Fam98a: (TS22, RNA in situ) PMID:34321999
- Fancd2 (Fanconi anemia, complementation group D2): (TS22, RNA in situ) PMID:33798452
- Fat3: (TS22, RNA in situ) PMID:34321999
- Fbrsl1: (TS22, RNA in situ) PMID:34321999
- Fcho1: (TS22, RNA in situ) PMID:34321999
- Fermt2: (TS22, RNA in situ) PMID:34321999
- Fgf11: (TS22, RNA in situ) PMID:20798045; (TS22, RNA in situ) PMID:34321999
- Fgf13: (TS22, RNA in situ) PMID:34321999
- Fgf2: (TS22, immunohistochemistry) PMID:9687490
- Fgfr1: (TS24, RNA in situ) PMID:9687490
- Fgfr2 (fibroblast growth factor receptor 2): (TS24, RNA in situ) PMID:9687490; (TS20, RNA in situ) PMID:22987770
- Fgfr3: (TS22, RNA in situ) PMID:34321999
- Fitm2: (TS22, RNA in situ) PMID:34321999
- Fkbp15: (TS26, RNA in situ) PMID:16756961
- Flna: (TS22, RNA in situ) PMID:34321999
- Flrt2: (TS23, immunohistochemistry) PMID:21673655; (TS23, western) PMID:21673655
- Flrt3: (TS22, RNA in situ) PMID:34321999
- Fmr1: (TS22, RNA in situ) PMID:34321999
- Foxg1: (TS25, immunohistochemistry) PMID:22516202; (TS22, RNA in situ) PMID:34321999
